Organism: Homo sapiens
Source: DrugCentral

Targets (4):
- CHRM1 (cholinergic receptor muscarinic 1): agonist; pKi 4.1; gpcr
- CHRM2 (cholinergic receptor muscarinic 2): agonist; pKi 4.5; gpcr
- CHRM3 (cholinergic receptor muscarinic 3): agonist; pKi 4.1; gpcr
- CHRM4 (cholinergic receptor muscarinic 4): agonist; pKi 4.3; gpcr

Compound: furtrethonium
